PeBoW complex
Bos taurus, Gene Ontology annotations

A protein complex that is involved in coordinating ribosome biogenesis with cell cycle progression. In human, it is composed of Pes1, Bop1, and WDR12; in Saccharomyces the proteins are known as Nop7p, Erb1 and Ytm1 respectively.

Identifier: GO:0070545
Parent terms: is a nuclear protein-containing complex; part of nucleolus; part of 90S preribosome
Aspect: cellular component
Evidence codes: IBA biological aspect of ancestor; IEA electronic annotation; ISS sequence or structural similarity

Genes annotated directly (3):
- BOP1 (BOP1 ribosomal biogenesis factor): part of, IEA
- PES1 (pescadillo ribosomal biogenesis factor 1): part of, IBA; IEA
- WDR12 (WD repeat domain 12): part of, IEA; ISS; IBA
